Organism: Homo sapiens
Source: GenCC gene-disease validity submissions

Genes (1):
- PI4K2A (phosphatidylinositol 4-kinase type 2 alpha): strong (autosomal recessive, PanelApp Australia) PMID:19581584 PMID:30564627

Disease: neurodevelopmental disorder with hyperkinetic movements, seizures, and structural brain abnormalities
Identifier: MONDO:0958240
